# LINC01078

Organism: Homo sapiens
Source: Enrichr library lncHUB lncRNA Co-Expression
Set type: genes whose expression correlates most with the named gene across public RNA-seq samples
Resource: https://amp.pharm.mssm.edu/lnchub/

Genes (100):
- ADAM7 (ADAM metallopeptidase domain 7)
- ASB15 (ankyrin repeat and SOCS box containing 15)
- ASB18 (ankyrin repeat and SOCS box containing 18)
- CATSPER4 (cation channel sperm associated 4)
- CBLL2 (Cbl proto-oncogene like 2)
- CCNH (cyclin H)
- CD160 (CD160 molecule)
- CDH7 (cadherin 7)
- CDY1 (chromodomain Y-linked 1)
- CRX (cone-rod homeobox)
- CST8 (cystatin 8)
- CYLC2 (cylicin 2)
- DAND5 (DAN domain BMP antagonist family member 5)
- DAOA (D-amino acid oxidase activator)
- DEFB105A (defensin beta 105A)
- DEFB118 (defensin beta 118)
- DEFB121 (defensin beta 121)
- DEPDC4 (DEP domain containing 4)
- DKKL1 (dickkopf like acrosomal protein 1)
- EXD1 (exonuclease 3'-5' domain containing 1)
- FAM221B (family with sequence similarity 221 member B)
- FFAR2 (free fatty acid receptor 2)
- FGF22 (fibroblast growth factor 22)
- FGF23 (fibroblast growth factor 23)
- FOXB2 (forkhead box B2)
- GALNTL5 (polypeptide N-acetylgalactosaminyltransferase like 5)
- GJD4 (gap junction protein delta 4)
- GLT6D1 (glycosyltransferase 6 domain containing 1)
- GOLGA6A (golgin A6 family member A)
- GOLGA6B (golgin A6 family member B)
- GOLGA6C (golgin A6 family member C)
- GOLGA6D (golgin A6 family member D)
- GOLGA6L2 (golgin A6 family like 2)
- GOLGA8F (golgin A8 family member F)
- GOLGA8G (golgin A8 family member G)
- GPR176 (G protein-coupled receptor 176)
- GRIN3A (glutamate ionotropic receptor NMDA type subunit 3A)
- GSTT4 (glutathione S-transferase theta 4)
- HEBP2 (heme binding protein 2)
- IL23R (interleukin 23 receptor)
- KCNJ14 (potassium inwardly rectifying channel subfamily J member 14)
- KIR3DX1 (killer cell immunoglobulin like receptor, three Ig domains X1 (pseudogene))
- LBH (LBH regulator of Wnt signaling pathway)
- LYPD4 (LY6/PLAUR domain containing 4)
- MIP (major intrinsic protein of lens fiber)
- MLLT3 (MLLT3 super elongation complex subunit)
- MSANTD1 (Myb/SANT DNA binding domain containing 1)
- NCR1 (natural cytotoxicity triggering receptor 1)
- NFILZ (NFIL3 like basic leucine zipper)
- NKAIN1 (sodium/potassium transporting ATPase interacting 1)
- NTMT2 (N-terminal Xaa-Pro-Lys N-methyltransferase 2)
- OR10K1 (olfactory receptor family 10 subfamily K member 1)
- OR10K2 (olfactory receptor family 10 subfamily K member 2)
- OR2A12 (olfactory receptor family 2 subfamily A member 12)
- OR2A2 (olfactory receptor family 2 subfamily A member 2)
- OR2AT4 (olfactory receptor family 2 subfamily AT member 4)
- OR2B3 (olfactory receptor family 2 subfamily B member 3)
- OR4K2 (olfactory receptor family 4 subfamily K member 2)
- OR5A1 (olfactory receptor family 5 subfamily A member 1)
- OR5AP2 (olfactory receptor family 5 subfamily AP member 2)
- OR5W2 (olfactory receptor family 5 subfamily W member 2)
- OR6C65 (olfactory receptor family 6 subfamily C member 65)
- OR6S1 (olfactory receptor family 6 subfamily S member 1)
- OR9Q1 (olfactory receptor family 9 subfamily Q member 1)
- PCDHB1 (protocadherin beta 1)
- PGM3 (phosphoglucomutase 3)
- POTEG (POTE ankyrin domain family member G)
- POTEH (POTE ankyrin domain family member H)
- POTEM (POTE ankyrin domain family member M)
- PPFIA2 (PPFI scaffold protein A2)
- PPP3R2 (protein phosphatase 3 regulatory subunit B, beta)
- PPP5D1P (PPP5 tetratricopeptide repeat domain containing 1, pseudogene)
- PROP1 (PROP paired-like homeobox 1)
- PRSS37 (serine protease 37)
- RBMX2 (RNA binding motif protein X-linked 2)
- SEC14L3 (SEC14 like lipid binding 3)
- SHOX (SHOX homeobox)
- SKIDA1 (SKI/DACH domain containing 1)
- SLC19A4P (solute carrier family 19 member 4, pseudogene)
- SLC35G3 (solute carrier family 35 member G3)
- SLC35G4 (solute carrier family 35 member G4)
- SLC35G5 (solute carrier family 35 member G5)
- SMIM28 (small integral membrane protein 28)
- SPATA3 (spermatogenesis associated 3)
- STEAP1 (STEAP family member 1)
- STPG2 (sperm tail PG-rich repeat containing 2)
- TAAR5 (trace amine associated receptor 5)
- TEX51 (testis expressed 51)
- TEX54 (testis expressed 54)
- TMEFF2 (transmembrane protein with EGF like and two follistatin like domains 2)
- TMEM225 (transmembrane protein 225)
- TMEM271 (transmembrane protein 271)
- TRIB1 (tribbles pseudokinase 1)
- TRIM64C (tripartite motif containing 64C)
- TRIM75 (tripartite motif containing 75)
- UBE3D (ubiquitin protein ligase E3D)
- UTS2B (urotensin 2B)
- VPREB1 (V-set pre-B cell surrogate light chain 1)
- ZBTB8B (zinc finger and BTB domain containing 8B)
- ZIM3 (zinc finger imprinted 3)
